Gene set: increased mature b cell number
Species: Mus musculus (genes given as human orthologs)
Database: Harmonizome dataset MPO Gene-Phenotype Associations
Description: greater number of the mature form of B cells, a type of lymphocyte whose defining characteristic is the expression of an immunoglobulin complex (Mammalian Phenotype Ontology, MP_0008210)
Link: http://www.informatics.jax.org/searches/Phat.cgi?id=MP:0008210
Set type: phenotype
Association: gene-phenotype associations from phenotyping studies of knockout mice
Measurement: association by various assays depending on phenotype

Genes (94):
AICDA, AIRE, APOE, ARHGEF1, AVPR1A, BANK1, BCL2, BCL2L11, BCL3, BIRC3, BLNK, BMF, CCR6, CD22, CD72, CD79B, CDKN2B, CEBPE, CHRNA9, CR2, CXCR4, CYLD, DLK1, EPS15, ESR1,
ETS1, FAS, FASLG, FBN1, FCGR2B, FCMR, FLI1, GAPT, GNRH1, HAX1, ICOS, IGHM, IGKC, IKZF3, IL10, IL2, IL2RB, IRF8, ITK, JAK1, LAIR1, LAT, LILRB3, LILRB4, LNX1,
LTA, LYN, MADCAM1, MED18, MIR150, NEDD9, NFKB2, NFKBIB, NR1D2, PARP14, PDCD1, PEX3, PKN1, POLB, PRKCD, PRKDC, PTPN2, PTPN22, PTPN6, PTPRC, PTPRJ, RASGRP1, RASSF5, RGS1, RGS13,
S1PR2, SAMSN1, SEPTIN8, SH2B2, SH3BP2, SIAE, SIGLEC1, SIGLEC10, SPI1, TANK, TLR7, TLR8, TNFRSF13B, TNIP1, TRAF3IP2, TYROBP, WAS, ZC3H12A, ZNF318
